Pathway: melatonin degradation II
Species: Homo sapiens
Database: HumanCyc, ConsensusPathDB

Genes (1):
- MAOA (monoamine oxidase A)
